Enterocytes, NA
Mus musculus, singleCellBase

Papers: Activity of caspase-8 determines plasticity between cell death pathways
Tissue: NA

Markers, PMID 31723262 (6):
- Lct (lactase)
- Cbr1 (carbonyl reductase 1)
- Mep1a (meprin 1 alpha)
- Vil1 (villin 1)
- Clec2h (C-type lectin domain family 2, member h)
- Ephx2 (epoxide hydrolase 2, cytoplasmic)

Markers, PMID 31723262 (6):
- Lct (lactase)
- Cbr1 (carbonyl reductase 1)
- Mep1a (meprin 1 alpha)
- Ephx2 (epoxide hydrolase 2, cytoplasmic)
- Vil1 (villin 1)
- Clec2h (C-type lectin domain family 2, member h)
